partial androgen insensitivity syndrome
Homo sapiens, GenCC gene-disease validity submissions

Identifier: MONDO:0010720

Genes (1):
- AR (androgen receptor): strong (x-linked, Genomics England PanelApp); supportive (x-linked, Orphanet) PMID:20301602
